rno-let-7g-5p
Rattus norvegicus, miRDB v6.0

Method: targets predicted by MirTarget, scored from 50 to 100; a score above 80 is most likely real

Predicted targets, score 80 to 90 (88):
- Tgfbr1 (transforming growth factor, beta receptor 1)
- C15h8orf58 (similar to human chromosome 8 open reading frame 58)
- Scyl3 (SCY1 like pseudokinase 3)
- Drc5 (dynein regulatory complex subunit 5)
- Tnfrsf1b (TNF receptor superfamily member 1B)
- Clasp2 (cytoplasmic linker associated protein 2)
- Cercam (cerebral endothelial cell adhesion molecule)
- Ppargc1b (PPARG coactivator 1 beta)
- Rcn1 (reticulocalbin 1)
- Ndst2 (N-deacetylase and N-sulfotransferase 2)
- Irs2 (insulin receptor substrate 2)
- Dtx2 (deltex E3 ubiquitin ligase 2)
- Smim3 (small integral membrane protein 3)
- Apbb3 (amyloid beta precursor protein binding family B member 3)
- Plekho1 (pleckstrin homology domain containing O1)
- Abcb9 (ATP binding cassette subfamily B member 9)
- Fras1 (Fraser extracellular matrix complex subunit 1)
- Itgal (integrin subunit alpha L)
- Kif2b (kinesin family member 2B)
- Dcph1 (damage control phosphatase 1)
- Ammecr1l (AMMECR1 like)
- Plekha8 (pleckstrin homology domain containing A8)
- Mapk8 (mitogen-activated protein kinase 8)
- Aen (apoptosis enhancing nuclease)
- Smarcad1 (SNF2 related chromatin remodeling ATPase with DExD box 1)
- Dcaf15 (DDB1 and CUL4 associated factor 15)
- Grid2ip (Grid2 interacting protein)
- Slc6a1 (solute carrier family 6 member 1)
- Rasgrp1 (RAS guanyl releasing protein 1)
- Olr1 (oxidized low density lipoprotein receptor 1)
- Zmat4 (zinc finger, matrin type 4)
- Slc35d2 (solute carrier family 35 member D2)
- Kctd17 (potassium channel tetramerization domain containing 17)
- Ints2 (integrator complex subunit 2)
- Fam135a (family with sequence similarity 135, member A)
- Ddi2 (DDI proteasomal shuttling factor 2)
- Liph (lipase H)
- Nphp3 (nephrocystin 3)
- Map4k3 (mitogen-activated protein kinase kinase kinase kinase 3)
- B3gnt7 (UDP-GlcNAc:betaGal beta-1,3-N-acetylglucosaminyltransferase 7)
- Fzd4 (frizzled class receptor 4)
- Mycn (MYCN proto-oncogene, bHLH transcription factor)
- Slc20a1 (solute carrier family 20 member 1)
- Limd2 (LIM domain containing 2)
- Stk40 (serine/threonine kinase 40)
- Prtg (protogenin)
- Efhd2 (EF-hand domain family, member D2)
- Ercc6 (ERCC excision repair 6, chromatin remodeling factor)
- Hip1 (huntingtin interacting protein 1)
- Slc12a9 (solute carrier family 12, member 9)
- Il6 (interleukin 6)
- Fnip1 (folliculin interacting protein 1)
- Sec16b (SEC16 homolog B, endoplasmic reticulum export factor)
- Kdm3a (lysine demethylase 3A)
- Ngf (nerve growth factor)
- Prl3b1 (prolactin family 3, subfamily B, member 1)
- Soat2 (sterol O-acyltransferase 2)
- Tmem198b (transmembrane protein 198b)
- Rdx (radixin)
- Begain (brain-enriched guanylate kinase-associated)
- Nipal4 (NIPA-like domain containing 4)
- Cldn12 (claudin 12)
- Pbx2 (PBX homeobox 2)
- Hectd2 (HECT domain E3 ubiquitin protein ligase 2)
- Thoc2 (THO complex subunit 2)
- Amt (aminomethyltransferase)
- Wnt9b (Wnt family member 9B)
- Zfp275 (zinc finger protein 275)
- Rfx6 (regulatory factor X, 6)
- Virma (vir like m6A methyltransferase associated)
- Elp1 (elongator acetyltransferase complex subunit 1)
- Tbkbp1 (TBK1 binding protein 1)
- Lipt2 (lipoyl(octanoyl) transferase 2)
- Ago3 (argonaute RISC catalytic component 3)
- P4ha2 (prolyl 4-hydroxylase subunit alpha 2)
- Taf9b (TATA-box binding protein associated factor 9b)
- Cbx2 (chromobox 2)
- B3galt1 (Beta-1,3-galactosyltransferase 1)
- Cnot6l (CCR4-NOT transcription complex, subunit 6-like)
- Mdfi (MyoD family inhibitor)
- Snx16 (sorting nexin 16)
- Mycbp (Myc binding protein)
- Med8 (mediator complex subunit 8)
- B3galt4 (Beta-1,3-galactosyltransferase 4)
- Brd3 (bromodomain containing 3)
- Zfp282 (zinc finger protein 282)
- Gpr132 (G protein-coupled receptor 132)
- Saxo2 (stabilizer of axonemal microtubules 2)

Predicted targets, score 90 to 100 (55):
Lrig2, Rab11fip4, Vstm5, Adamts15, Pald1, Xkr8, Arhgap12, Acvr1c, Gatm, Pbx3, Hic2, Edn1, Lin28a, Adamts12, Tmprss2, Coil, Gxylt1, Col4a1, Adrb2, Rpusd3, Gng5, Ehhadh, Pgrmc1, Has2, Cdc34,
Fbxl12, Msantd5, Pla2g3, Nme4, Kiaa0930, Ptafr, Ccdc134, Ddx19b, Mapk6, Masp1, Pxdn, Ddx19a, Adrb3, Slc2a12, Pbx1, Snn, Fign, Ahctf1, Tmem65, Zfp512b, Acer1, Nme6, Wnt9a, Igf2bp2, Zfp583,
Faslg, Zfyve26, Prpf38b, Tyk2, Tspan5

Transcript models since retired from RefSeq, score 80 or more (1):
NM_053484
